# large face

Organism: Homo sapiens
Source: Harmonizome dataset HPO Gene-Disease Associations
Set type: phenotype
Association: gene-phenotype associations by mapping disease genes to disease phenotypes
Measurement: association by data aggregation

Genes (109):
- ACTA1 (actin alpha 1, skeletal muscle)
- AGA (aspartylglucosaminidase)
- AHI1 (Abelson helper integration site 1)
- AKT1 (AKT serine/threonine kinase 1)
- ANKRD11 (ankyrin repeat domain 11)
- AP1S2 (adaptor related protein complex 1 subunit sigma 2)
- ARL13B (ARF like GTPase 13B)
- ARVCF (ARVCF delta catenin family member)
- ASXL1 (ASXL transcriptional regulator 1)
- ATP7A (ATPase copper transporting alpha)
- B9D1 (B9 domain containing 1)
- BCOR (BCL6 corepressor)
- BCR (BCR activator of RhoGEF and GTPase)
- BIN1 (bridging integrator 1)
- BRAF (B-Raf proto-oncogene, serine/threonine kinase)
- BRWD3 (bromodomain and WD repeat domain containing 3)
- C12orf57 (chromosome 12 open reading frame 57)
- CAMTA1 (calmodulin binding transcription activator 1)
- CC2D2A (coiled-coil and C2 domain containing 2A)
- CEP290 (centrosomal protein 290)
- CEP41 (centrosomal protein 41)
- CEP57 (centrosomal protein 57)
- CHRNB1 (cholinergic receptor nicotinic beta 1 subunit)
- CHRNE (cholinergic receptor nicotinic epsilon subunit)
- CHRNG (cholinergic receptor nicotinic gamma subunit)
- CLCF1 (cardiotrophin like cytokine factor 1)
- COMT (catechol-O-methyltransferase)
- CPLANE1 (ciliogenesis and planar polarity effector complex subunit 1)
- CRKL (CRK like proto-oncogene, adaptor protein)
- CRLF1 (cytokine receptor like factor 1)
- CSPP1 (centrosome and spindle pole associated protein 1)
- CTDP1 (CTD phosphatase 1)
- EYA1 (EYA transcriptional coactivator and phosphatase 1)
- FBN1 (fibrillin 1)
- FGF3 (fibroblast growth factor 3)
- FLII (FLII actin remodeling protein)
- FLNA (filamin A)
- FLNB (filamin B)
- FMR1 (fragile X messenger ribonucleoprotein 1)
- GP1BB (glycoprotein Ib platelet subunit beta)
- HDAC4 (histone deacetylase 4)
- HIRA (histone cell cycle regulator)
- HRAS (HRas proto-oncogene, GTPase)
- IDUA (alpha-L-iduronidase)
- INPP5E (inositol polyphosphate-5-phosphatase E)
- KANSL1 (KAT8 regulatory NSL complex subunit 1)
- KIF7 (kinesin family member 7)
- KRAS (KRas proto-oncogene, GTPase)
- MAN1B1 (mannosidase alpha class 1B member 1)
- MAP2K1 (mitogen-activated protein kinase kinase 1)
- MAP2K2 (mitogen-activated protein kinase kinase 2)
- MAPK1 (mitogen-activated protein kinase 1)
- MED12 (mediator complex subunit 12)
- MEIS2 (Meis homeobox 2)
- MGP (matrix Gla protein)
- MID2 (midline 2)
- MKS1 (MKS transition zone complex subunit 1)
- MMACHC (metabolism of cobalamin associated C)
- MOCS1 (molybdenum cofactor synthesis 1)
- MOCS2 (molybdenum cofactor synthesis 2)
- MTM1 (myotubularin 1)
- MUSK (muscle associated receptor tyrosine kinase)
- NBAS (NBAS subunit of NRZ tethering complex)
- NF1 (neurofibromin 1)
- NFIX (nuclear factor I X)
- NHS (NHS actin remodeling regulator)
- NPHP1 (nephrocystin 1)
- NSDHL (NAD(P) dependent 3-beta-hydroxysteroid dehydrogenase NSDHL)
- NSUN2 (NOP2/Sun RNA methyltransferase 2)
- OCRL (OCRL inositol polyphosphate-5-phosphatase)
- OFD1 (OFD1 centriole and centriolar satellite protein)
- OPHN1 (oligophrenin 1)
- PDE6D (phosphodiesterase 6D)
- PEX13 (peroxisomal biogenesis factor 13)
- PHF8 (PHD finger protein 8)
- POC1A (POC1 centriolar protein A)
- PQBP1 (polyglutamine binding protein 1)
- PTCH1 (patched 1)
- PTEN (phosphatase and tensin homolog)
- RAB39B (RAB39B, member RAS oncogene family)
- RAI1 (retinoic acid induced 1)
- RAPSN (receptor associated protein of the synapse)
- RECQL4 (RecQ like helicase 4)
- RMRP (RNA component of mitochondrial RNA processing endoribonuclease)
- RPGRIP1L (RPGRIP1 like)
- SATB2 (SATB homeobox 2)
- SELENON (selenoprotein N)
- SLC12A6 (solute carrier family 12 member 6)
- SLC2A10 (solute carrier family 2 member 10)
- SLC6A8 (solute carrier family 6 member 8)
- SLC9A6 (solute carrier family 9 member A6)
- SNAP29 (synaptosome associated protein 29)
- STRADA (STE20 related adaptor alpha)
- TBX1 (T-box transcription factor 1)
- TCTN1 (tectonic family member 1)
- TCTN2 (tectonic family member 2)
- TCTN3 (tectonic family member 3)
- TMEM138 (transmembrane protein 138)
- TMEM216 (transmembrane protein 216)
- TMEM231 (transmembrane protein 231)
- TMEM237 (transmembrane protein 237)
- TMEM67 (transmembrane protein 67)
- TPM3 (tropomyosin 3)
- UBE2A (ubiquitin conjugating enzyme E2 A)
- UBE3B (ubiquitin protein ligase E3B)
- UFD1 (ubiquitin recognition factor in ER associated degradation 1)
- UPF3B (UPF3B regulator of nonsense mediated mRNA decay)
- WNT7A (Wnt family member 7A)
- ZNF423 (zinc finger protein 423)

Link: http://compbio.charite.de/hpoweb/showterm?id=HP:0100729
